Gene set: sf2asf
Species: Homo sapiens
Database: Harmonizome dataset GeneRIF Biological Term Annotations
Set type: biological term
Association: gene-biological term associations from literature-supported statements describing functions of genes
Measurement: association by literature curation

Genes (18):
- DIO1 (iodothyronine deiodinase 1)
- BIRC5 (baculoviral IAP repeat containing 5)
- HNRNPH2 (heterogeneous nuclear ribonucleoprotein H2)
- HNRNPA2B1 (heterogeneous nuclear ribonucleoprotein A2/B1)
- CELF1 (CUGBP Elav-like family member 1)
- ALYREF (Aly/REF export factor)
- INSR (insulin receptor)
- SRSF3 (serine and arginine rich splicing factor 3)
- FGB (fibrinogen beta chain)
- SRSF1 (serine and arginine rich splicing factor 1)
- DDX5 (DEAD-box helicase 5)
- RBM8A (RNA binding motif protein 8A)
- TOP1 (DNA topoisomerase I)
- EIF4EBP1 (eukaryotic translation initiation factor 4E binding protein 1)
- ARVCF (ARVCF delta catenin family member)
- HNRNPA1 (heterogeneous nuclear ribonucleoprotein A1)
- KHDRBS1 (KH RNA binding domain containing, signal transduction associated 1)
- IL2 (interleukin 2)
